Organism: Rattus norvegicus
Source: Gene Ontology annotations
Aspect: cellular component
Evidence codes: IEA electronic annotation; ISO sequence orthology

Genes annotated directly (1):
- Sting1 (stimulator of interferon response cGAMP interactor 1): part of, IEA; ISO

GO term: STING complex
A protein dimer containing two STING monomers. It binds cyclic purine di-nucleotides. Activation of the sting complex by 2',5'-3'-5'-cyclic GMP-AMP activates nuclear transcription factor kB (NF-kB) and interferon regulatory factor 3 (IRF3) which then induce transcription of the genes encoding type I IFN and cytokines active in the innate immune response.
Identifier: GO:1990231
Synonyms: stimulator of interferon genes complex
Parent terms: is a membrane protein complex; part of cytoplasmic vesicle membrane
